Organism: Homo sapiens
Source: Enrichr library Jensen TISSUES
Set type: genes or proteins expressed in a tissue or cell type
Resource: http://tissues.jensenlab.org/

Genes (9):
- ALG11 (ALG11 alpha-1,2-mannosyltransferase)
- C1orf116 (chromosome 1 open reading frame 116)
- COMT (catechol-O-methyltransferase)
- HIP1 (huntingtin interacting protein 1)
- SIX1 (SIX homeobox 1)
- SIX6 (SIX homeobox 6)
- UGDH (UDP-glucose 6-dehydrogenase)
- UXS1 (UDP-glucuronate decarboxylase 1)
- WDR53 (WD repeat domain 53)

Set: Xylem
